Relations of Homo sapiens ST3GAL5 in curated interaction databases, through Pathway Commons

ST3GAL5 interacts with AMY1A (BioGRID) [PMID 33961781]; AMY1B (BioGRID) [PMID 33961781]; AMY1C (BioGRID) [PMID 33961781]; ATP1A3 (BioGRID) [PMID 33961781]; BIN1 (IntAct) [PMID 31413325]; CLGN (BioGRID) [PMID 33961781]; GBF1 (BioGRID) [PMID 33961781]; HLA-DPB1 (BioGRID) [PMID 26186194]; NDUFAF7 (IntAct/BioGRID) [PMID 26186194, 28514442]; NECTIN2 (BioGRID) [PMID 33961781]; NOMO1 (BioGRID) [PMID 33961781]; PICALM (BioGRID) [PMID 33961781]; PON2 (BioGRID) [PMID 33961781]; RPSA2 (BioGRID) [PMID 33961781]; SP1 (BioGRID) [PMID 33961781]; TMEM259 (IntAct/BioGRID) [PMID 26186194, 28514442, 33961781].